Organism: Rattus norvegicus
Source: Alliance of Genome Resources disease annotations
Evidence codes: IEA electronic annotation

Associated genes (1):
- Flg2 (filaggrin 2): implicated via orthology, IEA based on FLG2 (Hsa)

Disease: peeling skin syndrome 6
A peeling skin syndrome that has material basis in homozygous mutation in the FLG2 gene on chromosome 1q21.3.
Identifier: DOID:0070525
Synonyms: PSS6
Parent terms: is a peeling skin syndrome
